amelogenesis imperfecta type 1H
Xenopus laevis, Alliance of Genome Resources disease annotations

An amelogenesis imperfecta that has material basis in homozygous or compound heterozygous mutation in the integrin beta-6 gene (ITGB6) on chromosome 2q24.

Identifier: DOID:0110064
Synonyms: AI1H; amelogenesis imperfecta type IH; ITGB6-related condition
Parent terms: is a autosomal recessive disease; is a amelogenesis imperfecta
Evidence codes: IEA electronic annotation

Associated genes (1):
- itgb6.L (integrin subunit beta 6 L homeolog): implicated via orthology, IEA based on ITGB6 (Hsa)
